Organism: Mus musculus
Source: miEAA, miRPathDB GO Cellular component mature

microRNAs (2):
mmu-miR-3102-3p, mmu-miR-878-3p

microRNA set: COPII-coated ER to Golgi transport vesicle
